bHLH69 binding targets
Arabidopsis thaliana, Plant Cistrome DAP-seq (O'Malley et al. 2016)

Family: bHLH
GEO sample: GSM1925763
Assay: DAP-seq on native, methylated leaf genomic DNA
Peaks: 41
Target rule: peak summit from 1,000 bp upstream to 200 bp downstream of the gene start

Genes with a peak near their start (23):
AT1G65110, AT3G05130, BTS, AT4G24090, AT1G50440, AT2G42885, AT3G22510, AT4G35850, AT2G38905, MIR164b, AT3G07250, AT2G30766, AT3G41761, MGP3, AT1G52950, SIR, ATECP31, DWF5, AT2G43140, FBH3, BIM2, RAD23C, MIR164c
